microRNA set: AUAAUAU
Species: Homo sapiens
Database: miEAA, miRBase Seed family mature

microRNAs (2):
- hsa-miR-5692c
- hsa-miR-5692b
